Organism: Rattus norvegicus
Source: Gene Ontology annotations
Aspect: molecular function
Evidence codes: IDA direct assay; IEA electronic annotation; IMP mutant phenotype; IPI physical interaction; ISO sequence orthology; ISS sequence or structural similarity; NAS non-traceable author statement; TAS traceable author statement

Genes annotated directly (65):
- Adgrl2 (adhesion G protein-coupled receptor L2): enables, IPI with Shank1 PMID:10958799
- Adrb2 (adrenoceptor beta 2): enables, TAS PMID:10995758
- Apba1 (amyloid beta precursor protein binding family A member 1): enables, IPI with Kcnj12 PMID:15024025
- Aqp2 (aquaporin 2): enables, IPI with Sipa1 PMID:15196935
- Atp2b1 (ATPase plasma membrane Ca2+ transporting 1): enables, IPI with Homer1 PMID:16554037; IEA
- Atp2b2 (ATPase plasma membrane Ca2+ transporting 2): enables, IPI with Homer1 PMID:16554037; IEA; ISO
- Atp2b3 (ATPase plasma membrane Ca2+ transporting 3): enables, IPI with Homer1 PMID:16554037; IEA
- Atp2b4 (ATPase plasma membrane Ca2+ transporting 4): enables, IPI with Homer1 PMID:16554037; IEA
- Baiap2: enables, IDA PMID:14596909
- Cacna1d (calcium voltage-gated channel subunit alpha1 D): enables, IDA PMID:17287512
- Cacng3 (calcium voltage-gated channel auxiliary subunit gamma 3): enables, IDA PMID:15001777
- Cask (calcium/calmodulin dependent serine protein kinase): enables, IPI with Whrn PMID:12641734; IPI with Kcnj12 PMID:15024025; IPI with RGD:62261 PMID:15024025; IPI with RGD:733316 PMID:15024025; 2 more
- Cript: enables, IDA PMID:9581762; IEA; ISO
- Ctbp1 (C-terminal binding protein 1): enables, IPI with Nos1 PMID:11590170
- Cxxc4 (CXXC finger protein 4): enables, IPI with UniProtKB:O14640 PMID:11113207; IPI with RGD:733043 PMID:15313210; ISO
- Dlg1 (discs large MAGUK scaffold protein 1): enables, IPI with Kcnj12 PMID:15024025; IPI with RGD:62261 PMID:15024025; IPI with RGD:733316 PMID:15024025
- Dlg2 (discs large MAGUK scaffold protein 2): enables, IPI with Kcnj12 PMID:15024025
- Dlg3 (discs large MAGUK scaffold protein 3): enables, IPI with Kcnj12 PMID:15024025
- Dlg4 (discs large MAGUK scaffold protein 4): enables, IPI with Magi2 PMID:10644767; IPI with Kcnj12 PMID:15024025; IMP PMID:25424568
- Dlgap3 (DLG associated protein 3): enables, IPI with Shank3 PMID:10433269
- Dmd (dystrophin): enables, IPI with Kcnj10 PMID:15024025; IPI with Kcnj12 PMID:15024025; IPI with RGD:62261 PMID:15024025; IPI with RGD:733316 PMID:15024025
- Dtna (dystrobrevin, alpha): enables, IPI with Kcnj12 PMID:15024025
- Erc1 (ELKS/RAB6-interacting/CAST family member 1): enables, IDA PMID:12391317
- Erc2 (ELKS/RAB6-interacting/CAST family member 2): enables, IPI with Rims1 PMID:12163476; NAS PMID:12163476
- Exoc4 (exocyst complex component 4): enables, IDA PMID:12675619; IPI with Dlg3 PMID:12738960; ISO
- Gipc1: enables, IPI with Drd3 PMID:14617818
- Gja1 (gap junction protein, alpha 1): enables, IPI with UniProtKB:P39447 PMID:14699011; IPI with UniProtKB:P39447 PMID:15492000; IPI with Tjp1 PMID:15980428; IPI with Tjp2 PMID:15980428
- Gria1 (glutamate ionotropic receptor AMPA type subunit 1): enables, IPI with Dlg1 PMID:16634638
- Gria2 (glutamate ionotropic receptor AMPA type subunit 2): enables, IPI with Pick1 PMID:10027300; IDA PMID:10558890; IPI with Grip2 PMID:9697854
- Grid2 (glutamate ionotropic receptor delta type subunit 2): enables, IPI with Magi2 PMID:12589829; IEA; ISO
- Grik2 (glutamate ionotropic receptor kainate type subunit 2): enables, IPI with Dlg4 PMID:1127911; IPI with Dlg1 PMID:1127911; IPI with Dlg4 PMID:9808460
- Grik5 (glutamate ionotropic receptor kainate type subunit 5): enables, IPI with Dlg4 PMID:1127911
- Grin2c (glutamate ionotropic receptor NMDA type subunit 2C): enables, IPI with Dlg3 PMID:16606616; IPI with Dlg4 PMID:16606616
- Grip1 (glutamate receptor interacting protein 1): enables, IPI with Cask PMID:17084383
- Grm5 (glutamate metabotropic receptor 5): enables, TAS PMID:10936169
- Grm7 (glutamate metabotropic receptor 7): enables, IPI with Pick1 PMID:11007882
- Hcn2 (hyperpolarization activated cyclic nucleotide gated potassium and sodium channel 2): enables, IPI with Magi2, Tamalin PMID:15265006
- Kcnj12 (potassium inwardly-rectifying channel, subfamily J, member 12): enables, IPI with Dlg1 PMID:11181181
- Kcnj9 (potassium inwardly-rectifying channel, subfamily J, member 9): enables, IPI with Snx27 PMID:17828261; IPI with Snx27 PMID:21422294
- Kidins220 (kinase D-interacting substrate 220): enables, IDA PMID:17724123
- L1cam (L1 cell adhesion molecule): enables, IPI with Sdcbp PMID:11152476
- Lin7a (lin-7 cell polarity scaffold A): enables, IPI with Kcnj12 PMID:15024025
- Lin7b (lin-7 cell polarity scaffold B): enables, IDA PMID:14596909; IPI with Baiap2 PMID:14596909
- Lin7c (lin-7 cell polarity scaffold C): enables, IPI with Kcnj12 PMID:15024025; IPI with RGD:62261 PMID:15024025; IPI with RGD:733316 PMID:15024025
- Lrp2 (LDL receptor related protein 2): enables, IPI with Nherf1 PMID:21325834
- Lzts3 (leucine zipper tumor suppressor family member 3): enables, IPI with Shank3 PMID:16522626
- Mpp2 (MAGUK p55 scaffold protein 2): enables, IPI with Kcnj12 PMID:15024025
- Mpp3 (MAGUK p55 scaffold protein 3): enables, IPI with Kcnj12 PMID:15024025
- Nherf1 (NHERF family PDZ scaffold protein 1): enables, IPI with Lrp2 PMID:21325834; ISO
- Nos1ap (nitric oxide synthase 1 adaptor protein): enables, IDA PMID:9459447
- Phaf1 (phagophore assembly factor 1): enables, IPI with Ppp1r9b PMID:9514910
- Ppfia1 (PPFI scaffold protein A1): enables, IPI with Grip1 PMID:11931740
- Prkn (parkin RBR E3 ubiquitin protein ligase): enables, ISS; IEA; ISO
- Pten (phosphatase and tensin homolog): enables, IPI with Dlg4 PMID:20628354; ISO
- Rps6kb1 (ribosomal protein S6 kinase B1): enables, IPI with Ppp1r9a PMID:9653190
- Sdc2 (syndecan 2): enables, IPI with Cask PMID:9660869; ISO
- Slc22a12 (solute carrier family 22 member 12): enables, ISS; IEA; ISO
- Slc34a1 (solute carrier family 34 member 1): enables, IPI with Shank2 PMID:15917299
- Snta1 (syntrophin, alpha 1): enables, IPI with Kcnj10 PMID:15024025; IPI with Kcnj12 PMID:15024025; IPI with RGD:62261 PMID:15024025; IPI with RGD:733316 PMID:15024025
- Sntb1 (syntrophin, beta 1): enables, IPI with Kcnj12 PMID:15024025
- Sstr2 (somatostatin receptor 2): enables, IPI with Shank1 PMID:10551867; ISO
- Synj2 (synaptojanin 2): enables, IPI with Synj2bp PMID:10357812
- Tamalin (trafficking regulator and scaffold protein tamalin): enables, IDA PMID:11850456
- Tcf3 (transcription factor 3): enables, IPI with Psmd9 PMID:10567574
- Tmem88 (transmembrane protein 88): enables, ISS (has input Dvl1); IEA; ISO

Genes annotated directly: enables, ISO (27):
- Acvr2a (activin A receptor type 2A)
- Adam17
- Adgrb1 (adhesion G protein-coupled receptor B1)
- Adrb1 (adrenoceptor beta 1)
- Arhgap29 (Rho GTPase activating protein 29)
- Arhgef16 (Rho guanine nucleotide exchange factor 16)
- Cftr (CF transmembrane conductance regulator)
- Cit (citron rho-interacting serine/threonine kinase)
- Cntnap4 (contactin associated protein family member 4)
- F11r (F11 receptor)
- Fzd1 (frizzled class receptor 1)
- Fzd2 (frizzled class receptor 2)
- Gng12 (G protein subunit gamma 12)
- Igsf5 (immunoglobulin superfamily, member 5)
- Kcnj4 (potassium inwardly-rectifying channel, subfamily J, member 4)
- Llgl2 (LLGL scribble cell polarity complex component 2)
- Lpar2 (lysophosphatidic acid receptor 2)
- Map2k2 (mitogen activated protein kinase kinase 2)
- Musk (muscle associated receptor tyrosine kinase)
- Nlgn1 (neuroligin 1)
- Nsf (N-ethylmaleimide sensitive factor, vesicle fusing ATPase)
- Plekha2
- Rps6ka1 (ribosomal protein S6 kinase A1)
- Slc22a5 (solute carrier family 22 member 5)
- Slc26a6 (solute carrier family 26 member 6)
- Tbc1d10a
- Tgfbr3 (transforming growth factor beta receptor 3)

Genes annotated directly: enables, ISS; ISO (6):
- Clcn3 (Cl-/H+ antiporter 3)
- Rapgef2 (Rap guanine nucleotide exchange factor 2)
- Cadm1 (cell adhesion molecule 1)
- Slc9a3 (solute carrier family 9 member A3)
- Cxadr (CXADR cell adhesion molecule)
- Cldn16 (claudin 16)

Genes annotated directly: enables, IEA; ISO (25):
Ccdc88c Lpar1 Sntg2 Gng5 Acox1 Dock4 Srr Fzd7 Shisa6 Cntnap2 Gpr37 Fzd3 Lnx2 Fzd8 Pdzk1 Fzd4 Psen1 Shisa9 Ushbp1 Abtb3 Slc22a4 Kif14 Lnx1 Plekha1 Crim1

Shown not to apply (1):
- Synj2 : enables, IPI with Synj2bp PMID:11498538

GO term: PDZ domain binding
Binding to a PDZ domain of a protein, a domain found in diverse signaling proteins.
Identifier: GO:0030165
Synonyms: DHR-domain binding; GLGF-domain binding
Parent terms: is a protein domain specific binding
